Organism: Homo sapiens
Source: Harmonizome dataset TargetScan Predicted Nonconserved microRNA Targets
Set type: microRNA
Association: target gene-microRNA associations predicted using nonconserved miRNA seed sequences
Measurement: association by computational motif search

Genes (913):
UBA6, HSPB6, TPTE, NPY4R, LINC02872, MSX1, GNA14, CCL22, GLYATL1, HS3ST2, ZP4, C11orf68, ZNF285, LSR, VAPB, SF3A1, FAH, C3orf18, POGK, TPTE2, PIRT, SCNN1B, ITGB3, CHRNA6, PEF1,
NIT1, ATP4B, DDX3X, LTV1, BCDIN3D, POLR1G, ZNF544, FUNDC2, C1RL, ISCA2, BEGAIN, RAC2, MRPL28, MYO10, JCHAIN, PMVK, PPTC7, PGAM1, TRUB2, STOML2, FLI1, GTPBP2, MON2, CD151, TMEM177,
MPP3, CABLES1, CHRM1, GLRX, HAAO, TMA7, SYTL5, GUCA2A, PGM5, POLE, WNK4, MRGPRX3, PGAM4, SELENOH, KRTAP4-5, CDK5R1, RPL23A, SLC25A1, IGBP1, PGPEP1, MYLK4, NLE1, LMNTD1, WNT6, CAPN7,
SLC2A6, OBSL1, FUT7, PLOD3, ERV3-1, WDR7, GFUS, DSG3, TERF1, ACAA2, GPX5, PADI1, PTK7, RNH1, SNU13, BCAN, ERAP1, TAF12, HOXD13, KCTD15, PRG3, GIT2, COG4, CXCR5, RIBC1,
RIMBP3, JAKMIP3, TP53, KLF6, PRKCSH, MPP2, AMIGO1, CHRNB2, DEF8, ADAMTS16, PGAM5, SPR, ABL2, CLMB, NKD1, ATF6, GOLGB1, PRR34, CHAD, CCDC116, PATE1, ARHGDIB, RTN4RL1, CCDC33, ZNF385C,
ITGB5, CPEB1, DNMT3A, WDR91, ARHGEF10, PNLIPRP3, COA4, ABHD4, ASH2L, WASF2, RIMBP3B, SHB, MRGPRF, RIMBP3C, SMYD5, SPRY3, CRISPLD2, GPANK1, PIN1, C21orf58, GPC1, TOR2A, TWF2, GPR78, LAMC3,
LAT2, PLA2G4F, SLC22A11, SLC9A5, ARHGEF40, TIFAB, CRLF1, HPS1, CENPO, CASP10, CLASP1, IFIT3, ZFC3H1, RAB37, TMEM74B, PAK1, ZNF470, STAT6, HRH3, CLEC2A, ADA2, ATXN7L1, FOSB, ADAM12, PIM1,
DHRS7B, SPATA33, LAPTM5, DUXA, SLC25A14, STK25, SYCE2, PAPPA2, CDC42BPB, CDC42BPA, FLRT1, KDF1, CREG2, SIGIRR, PNPLA5, F2RL3, LRRN2, USP4, GAPDH, RPTN, TCAF2, SFMBT2, FOXC1, TRIM45, SAMD7,
SERPING1, MLST8, CHRNB1, TPST1, DPH2, SYNDIG1L, ARHGEF28, S100A7A, FOXM1, SFRP5, SLC22A8, SPATA20, INF2, COL6A2, CRAT, CCDC170, XKR8, EFNA4, GRIP1, CDC42EP1, ZC3HC1, YPEL4, MYEF2, TBX2, EDDM3A,
SLC22A12, BICRA, NAT9, PNMT, SLC39A1, DENND2D, PGLYRP4, RPS6KA2, ARFGAP3, SMOC1, NES, SPIB, SDC3, DOK3, HYAL2, RARA, TOMM40, RUSF1, DPM2, C2, NRXN2, BRPF3, KIF13B, AAR2, GLT1D1,
EEF1D, RHOJ, RARG, WFS1, CORO2B, PPP1R9A, SGK2, MON1B, MAG, CBX5, APOA4, KCNS1, CAP1, PSTPIP1, B3GALT6, AKAP5, MROH6, CALHM4, FXYD5, CYP2W1, CEP41, FGFR1, UNC13D, NFAM1, PRPF31,
CMTR1, SIRPB1, MYOM3, HMGCL, FLT1, NUDCD3, CSRP1, LRRC20, SLC25A44, G3BP2, BMP8B, TNFRSF11A, MIDN, REEP6, PLEKHG2, OPRM1, SIX5, PGAP3, SYT7, TMEM198, MAGT1, DLL4, FOXP3, ASAP3, SLC35A2,
FASN, AKR1E2, CCDC12, AP5M1, GOLGA6L6, IRGQ, KCNQ4, PCBP3, CCL18, DDTL, CASKIN2, POLR2E, HCN3, GOLGA6L1, IL31RA, GPN2, SNTA1, POM121L12, FAM50A, CLTCL1, TPGS1, MARCHF10, CDCA8, PPP2R2A, SLC38A7,
SIRPG, TPPP3, TCTA, PLAC4, LY9, INSM1, CD7, FAM120B, FUOM, PAPOLG, LMTK1, ADORA1, TADA2B, CGNL1, SDC1, VNN1, SSNA1, LRTM2, TNK2, CXCL12, BIRC3, ADAMTS14, GNAT1, FARP2, CACNB3,
DTX4, PLA2G6, GRM4, C16orf90, ZNF197, SP7, CHURC1, ARRDC1-AS1, PROK2, MRTFA, KRI1, GPSM1, NALF2, PLXNB3, CEMIP, MAPK3, ALS2CL, MUC5B, PSMC2, TLCD3B, CLSTN1, KATNAL1, PTGES2, SASH3, APLF,
C1QB, TEDC1, PPP2R2C, GPIHBP1, TNS2, DNAJC3, DHODH, TPBGL, PNMA8A, TUBA3E, NPAS2, PDGFRB, CDH1, PXN, NOL12, PLEKHO2, AZIN2, ADGRG3, MEDAG, CACFD1, FAN1, IPO9, DRC4, NFATC4, GRIN2A,
PLCH2, NACC1, ZNF268, AMOTL2, NMUR1, RXRA, SLC38A3, NECAP1, DOC2A, TSPAN5, RTL8B, CAMK2A, AARD, PRKAR1B, CAPN10, RAB43, CDIN1, DNAJA3, HMG20A, CLDN4, XYLT2, KRT74, ZNF473, RBBP5, TP53INP2,
INPP5K, JADE2, PMPCB, COXFA4L2, ARSA, SGIP1, RBFA, DEDD, B4GALNT2, SLC35E2B, PDIA4, GPX6, VASN, SLC25A34, RRP7A, ATP9B, PRSS22, TTLL4, C8G, TTYH1, NIPA2, CDPF1, HGFAC, TNFSF14, TRIM46,
MLLT6, TKFC, LSS, COL26A1, KCNQ1, KDM4B, OPA3, F7, LNPEP, SMO, TSPEAR, APOBEC3D, LYNX1, SYNGR3, TMEM147, AP1B1, ITPKB, SIRT6, CHRNA2, PTPN18, CFAP44, CYB5D1, NTSR1, FRYL, ZNF3,
ADD2, LZTS1, CHRD, DARS1, MICALL1, GPR52, ZBTB46, ARHGEF26, CFAP57, ECE1, ACBD5, RAI1, FAM178B, CX3CL1, DMBX1, ZNF576, C1orf116, MAFA, MBOAT7, SLC35E4, PDLIM2, TP73, SLC6A9, IGF1R, MTOR,
ZNF292, HMG20B, DIPK2B, UGT3A1, CCP110, DTL, TMEM163, TUBA3D, MAP2K6, NBPF3, EIF4EBP1, DNAL4, CHRNB4, CLEC16A, CARMIL3, ISM2, CRBN, MNT, SLC22A14, TMEM120B, THAP8, JUND, CARMIL1, ASB6, GSTM2,
DHCR24, TRABD, GSTM1, ZFP28, NHLRC4, GGCX, VPS11, MYPN, RANBP1, PYCR2, WNT16, ILRUN, KIAA1328, DCAF4, B3GNT6, KXD1, ZNF493, TRIM21, CKAP2, RFLNA, ODF4, PHF2, NAP1L4, LMOD1, C9orf163,
MCTP2, ARL11, PEAK3, ZNF664-RFLNA, MRPS23, NUP98, MALT1, GABRA3, TMEM150A, CST9, CAVIN2, MPV17, ARSK, TTC5, RNF122, NDOR1, ARRDC4, AP1S1, KLHL25, CHPF, IFFO2, TRIM44, FECH, ZNF346, PLEKHF1,
EPHA10, DEAF1, LRRC14, ATOH8, RAB40C, POLR3GL, COQ10A, CLK2, GEMIN5, NFS1, SEPTIN14, PTGES, ZSWIM3, SNX15, KIAA0513, NAB2, GREM2, INCENP, LSM14B, RHBDF2, FSTL3, NONO, MAPK8IP1, GUCD1, SLC13A5,
PSORS1C1, TRIAP1, ZNF471, PEDS1, METTL27, KCNG4, TRAPPC1, SUPT4H1, LRP4, RNASEH2C, MYEOV, SCRIB, NEBL, BCL2L12, C8orf33, TSTD2, HTRA3, PPFIA4, ADGRG5, RIPK2, DNPH1, PI4KB, TBX10, MUC15, TMEM105,
RABGAP1, ACP3, DEPDC5, SMAD7, PHKA1, TLR6, ZNF22, NAV1, CACTIN, TIMM13, ITGA4, AASDHPPT, PPM1B, TNPO2, WNT7B, GBP6, USF2, LGALS9, PROM2, GOSR2, RASSF6, RSKR, SLC30A7, TPM1, CIITA,
RPUSD1, KDM6B, TRIM74, TRIM73, RAPSN, ZBTB42, RPH3A, BCL7B, COL8A2, CASC3, SH3BGRL2, UBE2E1, CABLES2, ARFRP1, FOLR1, SIRT5, CDK18, ALKBH5, CES2, MC2R, MMGT1, CDR2L, MTCL2, FBXL18, OSBPL9,
SYNJ2BP-COX16, ZC3H10, KRTAP5-9, FAM3A, RGS9BP, ZBED4, CASP9, AKR1D1, SUSD6, RBP1, SLC6A8, TOMM6, PLEKHB1, KCNE1, COX16, STMN2, PRELP, GFRA1, LINC02909, FBXW7, TGFBR1, SUSD2, CDADC1, CABP4, C10orf88,
SCGB3A2, NBPF11, TMEM169, CD86, CHCHD6, GRHL2, MICA, HES5, C22orf23, ENAM, NBPF15, FBXW2, CXCL3, SKA3, RASD2, ZNF263, FZR1, INA, PFDN1, CLSTN2, HECTD3, GRK3, GFOD1, C2orf69, FBXL14,
PSMC3, ACER2, SLC6A12, KRT75, ALDH5A1, MCAM, TMEM115, TYRP1, EVC, GIPR, VWA3A, ZNF225, VSIG4, TMUB2, GCOM1, UBL3, MICB, EXTL2, NPHS2, UPK3B, POLR1A, LANCL1, ZFYVE9, ANKRD45, AREL1,
KMT2D, SSH2, GAN, EXOC3, PAQR4, STK40, SLC24A2, SEPTIN9, KCNH1, STK17A, OR2H2, KLHL26, TRRAP, SNRNP48, SRL, MLC1, SLC25A22, NXN, KRT15, DMWD, SLC7A8, ZFP36, SEC31B, C21orf91, DHRS4,
PPHLN1, CHID1, PAK6-AS1, GPBAR1, DAB2, RNF187, LSM10, SUGP2, ERAL1, PRAG1, PIP5K1A, CBX2, NAGS, SERPINA1, ISY1-RAB43, CTXN1, C1orf115, TRPC5, PIP5K1C, RIN2, GPR146, BCL9, LINGO4, PPP1R13L, TRAF4,
NRG4, ZNF417, TMEM184B, DHRS4L1, MSL3, ANGEL1, PRH2, ZNF502, VPS37D, ADAMTS9, LMAN2L, GPHA2, BET1L, SETD1B, RALGAPB, RNF41, SNRPB, TSPAN18, SEMA3G, C1QTNF6, ZDHHC12, TRANK1, PLXNA3, PTPRN2, ANKRD65,
ANKLE1, ATOSB, TMEM92, HDAC5, CNOT12, APC, ULK3, HHLA2, CLIC5, MOB3A, WAS, DNAJC18, MYL9, SIGLEC8, GNG4, ERVFRD-1, FAM120C, PREB, TROAP, FUS, VPS9D1, EFS, CTRB2, CEP152, PHGDH,
ELOVL1, BARHL2, ARPIN-AP3S2, MDN1, AP3S2, ZNF223, PDX1, ZKSCAN1, SP8, CACNG7, ADAM19, OTULIN, ZNF362, KRT37, TMCC1, SPATA18, CHMP4A, C20orf203, NADK, GSTM4, COL6A3, KLF3, MAP2K5, PPP1R1A, TUBB4A,
NECAB2, IRAG1, PRR3, PITPNM2, CDHR5, TRPM2, EPOP, DAXX, MXD4, ATG16L1, TWNK, RBM42, ZC3H4, LINC02898, NTRK3, STARD3, PDLIM1, MAN2B2, LYVE1, PTCD3, NPTXR, AKAP13, C19orf25, DGKE, AIRE,
FBLN1, LYST, FBXO22, RNF214, PTGDS, AGPAT1, ABT1, COG5, COL9A2, MARCHF4, ABCC8, AGFG2, B3GNT7

Set: hsa-miR-4763-3p
Link: http://www.targetscan.org/cgi-bin/targetscan/vert_70/targetscan.cgi?mirg=hsa-miR-4763-3p
